GO term: negative regulation of heterochromatin formation
Species: Drosophila melanogaster
Database: Gene Ontology annotations
Description: Any process that stops, prevents, or reduces the frequency, rate or extent of heterochromatin formation.
Identifier: GO:0031452
Synonyms: chromatin decompaction; chromatin decondensation; down regulation of heterochromatin formation; down-regulation of heterochromatin formation; downregulation of heterochromatin formation; negative regulation of heterochromatin assembly
Parent terms: is a positive regulation of gene expression; is a regulation of heterochromatin formation; is a negative regulation of heterochromatin organization
Regulates: negatively regulates heterochromatin formation
Child terms with annotated genes: negative regulation of regulatory ncRNA-mediated heterochromatin formation (1)
Aspect: biological process
Evidence codes: IDA direct assay; IMP mutant phenotype

Genes annotated directly (9):
- Bre1 (Bre1): involved in, IMP PMID:36516751
- HP1b (Heterochromatin Protein 1b): involved in, IMP PMID:20857302
- Jasper (JIL-1 anchoring and stabilizing protein): involved in, IMP (part of positive regulation of piRNA transcription) PMID:40089621
- Kdm3 (Lysine demethylase 3): involved in, IMP PMID:25170156
- lwr (lesswright): involved in, IMP PMID:21278366
- Mekk1 (Mekk1): acts upstream of, IMP PMID:21703449
- Sirt6 (Sirtuin 6): involved in, IMP PMID:25170156
- snoRNA:U3:9B (ncRNA): involved in, IDA PMID:40737091
- Ubc6 (Ubiquitin conjugating enzyme 6): involved in, IMP PMID:36516751

Further genes annotated to more specific terms (1):
- Snp (Snipper)
